congenital disorder of glycosylation Ic
Danio rerio, Alliance of Genome Resources disease annotations

A congenital disorder of glycosylation I that is characterized by psychomotor retardation with delayed walking and speech, hypotonia, seizures, and sometimes protein-losing enteropathy and has material basis in homozygous or compound heterozygous mutation in the ALG6 gene on chromosome 1p31.

Identifier: DOID:0080555
Synonyms: ALG6-CONGENITAL DISORDER OF GLYCOSYLATION 1C; ALG6-RELATED CONDITION; carbohydrate-deficient glycoprotein syndrome type I, with deficient glycosylation of dolichol-linked oligosaccharide; carbohydrate-deficient glycoprotein syndrome type V; CDG1C; CDG Ic
Parent terms: is a congenital disorder of glycosylation type I; is a autosomal recessive disease
Evidence codes: IEA electronic annotation

Associated genes (1):
- alg6 (ALG6 alpha-1,3-glucosyltransferase): implicated via orthology, IEA based on ALG6 (Hsa)
